PMC3338129 F2
Homo sapiens, Enrichr library PFOCR Pathways 2023

Study: PMC3338129
Set type: genes read from a pathway figure of a published paper
Resource: https://pfocr.wikipathways.org/

Genes (17):
- ABCA1 (ATP binding cassette subfamily A member 1)
- ABCG1 (ATP binding cassette subfamily G member 1)
- ADAM17 (ADAM metallopeptidase domain 17)
- APOA1 (apolipoprotein A1)
- IRF3 (interferon regulatory factor 3)
- JAK2 (Janus kinase 2)
- MYD88 (MYD88 innate immune signal transduction adaptor)
- STAT3 (signal transducer and activator of transcription 3)
- TLR1 (toll like receptor 1)
- TLR2 (toll like receptor 2)
- TLR3 (toll like receptor 3)
- TLR4 (toll like receptor 4)
- TLR6 (toll like receptor 6)
- TLR7 (toll like receptor 7)
- TLR8 (toll like receptor 8)
- TLR9 (toll like receptor 9)
- TNF (tumor necrosis factor)
